Organism: Schizosaccharomyces pombe
Source: PomBase single-locus phenotype annotations

Genes whose perturbation gives this phenotype (2):
- cdc25 (protein tyrosine phosphatase Cdc25): cdc25-13A (amino_acid_mutation, Not assayed or wild type, Electrophoretic mobility shift assay data) PMID:22665807
- mde4 (microtubule-site clamp monopolin complex subunit Mde4): mde4-12A (amino_acid_mutation, Not assayed or wild type, Western blot assay) PMID:19523829

Phenotype: decreased protein phosphorylation during mitotic metaphase
A cellular process phenotype observed in the vegetative growth phase of the life cycle in which the phosphorylation of one or more specific proteins, or of specific protein sites, occurs to a lower extent than normal during metaphase of mitosis.
Identifier: FYPO:0004449
Synonyms: decreased protein phosphorylation during metaphase of mitosis; decreased protein phosphorylation during mitotic metaphase during vegetative growth; decreased protein/peptide phosphorylation during mitotic metaphase; reduced protein phosphorylation during mitotic metaphase
Parent terms: is a decreased protein phosphorylation during mitosis
